Increased Interleukin-12 Secretion MP:0008663
Mus musculus, Enrichr library MGI Mammalian Phenotype Level 4 2024

Set type: genes associated with a phenotype
Resource: http://www.informatics.jax.org/

Genes (24):
- Pink1 (PTEN induced putative kinase 1)
- Msr1 (macrophage scavenger receptor 1)
- Ifng (interferon gamma)
- Gpr34 (G protein-coupled receptor 34)
- Aire (autoimmune regulator)
- Samsn1 (SAM domain, SH3 domain and nuclear localization signals, 1)
- Trafd1 (TRAF type zinc finger domain containing 1)
- Stat6 (signal transducer and activator of transcription 6)
- Tnfaip8l2 (tumor necrosis factor, alpha-induced protein 8-like 2)
- Ptpn22 (protein tyrosine phosphatase, non-receptor type 22 (lymphoid))
- Mefv (Mediterranean fever)
- Cd300lf (CD300 molecule like family member F)
- Tnfsf12 (tumor necrosis factor (ligand) superfamily, member 12)
- Cebpb (CCAAT/enhancer binding protein beta)
- Sirt7 (sirtuin 7)
- Dmd (dystrophin, muscular dystrophy)
- Grn (granulin)
- Marchf2 (membrane associated ring-CH-type finger 2)
- Itgax (integrin alpha X)
- Ptpn2 (protein tyrosine phosphatase, non-receptor type 2)
- Ccr1 (C-C motif chemokine receptor 1)
- Map4k1 (mitogen-activated protein kinase kinase kinase kinase 1)
- Dusp4 (dual specificity phosphatase 4)
- TNFRSF10A
